microRNA set: Adenocarcinoma, Cervical
Species: Homo sapiens
Database: miEAA, HMDD precursor

microRNAs (4):
hsa-mir-135b hsa-mir-192 hsa-mir-27a hsa-mir-363
